[protein]-asparagine 3-dioxygenase activity
Danio rerio, Gene Ontology annotations

Catalysis of the reaction: peptidyl L-asparagine + 2-oxoglutarate + O2 = peptidyl 3-hydroxy-L-asparagine + succinate + CO2.

Identifier: GO:0036140
Synonyms: peptidyl-asparagine 3-dioxygenase activity
Parent terms: is a 2-oxoglutarate-dependent dioxygenase activity; is a catalytic activity, acting on a protein
Aspect: molecular function
Evidence codes: IBA biological aspect of ancestor; IEA electronic annotation; ISS sequence or structural similarity

Genes annotated directly (1):
- hif1an (hypoxia inducible factor 1 subunit alpha inhibitor): enables, IEA; ISS; IBA
